P-TEFb complex
Macaca mulatta, Gene Ontology annotations

A dimeric positive transcription elongation factor complex b that comprises a cyclin-dependent kinase containing the catalytic subunit, Cdk9, and a regulatory subunit, cyclin T.

Identifier: GO:0070691
Parent terms: is a cyclin/CDK positive transcription elongation factor complex
Aspect: cellular component
Evidence codes: IEA electronic annotation

Genes annotated directly (2):
- CCNT1 (cyclin T1): part of, IEA
- CDK9 (cyclin dependent kinase 9): part of, IEA
